# negative regulation of chemotaxis

Organism: Sus scrofa
Source: Gene Ontology annotations
Aspect: biological process
Evidence codes: IEA electronic annotation

Any process that stops, prevents, or reduces the frequency, rate or extent of the directed movement of a motile cell or organism in response to a specific chemical concentration gradient.

Genes annotated directly (1):
- DUSP3 (dual specificity phosphatase 3): involved in, IEA

Further genes annotated to more specific terms (17):
- PADI2 (peptidyl arginine deiminase 2)
- DPP4 (dipeptidyl peptidase 4)
- SLIT2 (slit guidance ligand 2)
- DUSP1 (dual specificity phosphatase 1)
- NBL1 (NBL1, DAN family BMP antagonist)
- NOTCH1 (notch receptor 1)
- ANGPT2 (angiopoietin 2)
- CCN3 (cellular communication network factor 3)
- STAP1 (signal transducing adaptor family member 1)
- MIF (macrophage migration inhibitory factor)
- ROBO1 (roundabout guidance receptor 1)
- KLRK1 (killer cell lectin like receptor K1)
- CCL2 (chemokine (C-C motif) ligand 2)
- C5 (complement C5)
- TNFAIP6 (TNF alpha induced protein 6)
- HRG (histidine rich glycoprotein)
- C5AR2 (complement C5a receptor 2)

Identifier: GO:0050922
Synonyms: down regulation of chemotaxis; down-regulation of chemotaxis; downregulation of chemotaxis
Parent terms: is a negative regulation of response to external stimulus; is a negative regulation of locomotion; is a regulation of chemotaxis
Regulates: negatively regulates chemotaxis
Child terms with annotated genes: negative regulation of leukocyte chemotaxis (13); negative regulation of negative chemotaxis (1); negative regulation of positive chemotaxis (1); negative regulation of smooth muscle cell chemotaxis (1); negative regulation of axon guidance (1); negative regulation of endothelial cell chemotaxis (2)
